# SCARNA15

Organism: Homo sapiens
Source: miEAA, NPInter mature

microRNAs (46):
- hsa-miR-19b-1-5p
- hsa-miR-193a-3p
- hsa-miR-4266
- hsa-miR-664a-3p
- hsa-miR-3140-3p
- hsa-miR-4278
- hsa-miR-485-3p
- hsa-miR-651-5p
- hsa-miR-649
- hsa-miR-631
- hsa-miR-335-3p
- hsa-miR-557
- hsa-miR-183-3p
- hsa-miR-138-2-3p
- hsa-miR-526b-3p
- hsa-miR-100-3p
- hsa-miR-19a-3p
- hsa-miR-3166
- hsa-miR-26b-3p
- hsa-miR-759
- hsa-miR-379-3p
- hsa-miR-769-3p
- hsa-miR-182-3p
- hsa-miR-3173-3p
- hsa-miR-4273
- hsa-miR-507
- hsa-miR-650
- hsa-miR-129-2-3p
- hsa-miR-30a-3p
- hsa-miR-19b-2-5p
- hsa-miR-518a-3p
- hsa-miR-367-3p
- hsa-miR-30e-3p
- hsa-miR-492
- hsa-miR-30c-1-3p
- hsa-miR-4261
- hsa-miR-30d-3p
- hsa-miR-3188
- hsa-miR-450b-3p
- hsa-miR-32-3p
- hsa-miR-527
- hsa-miR-30b-3p
- hsa-miR-1267
- hsa-miR-579-3p
- hsa-miR-562
- hsa-miR-3168
